Organism: Homo sapiens
Source: DrugCentral

Targets (7):
- ARAF (A-Raf proto-oncogene, serine/threonine kinase): pIC50 6.02; kinase
- BRAF (B-Raf proto-oncogene, serine/threonine kinase): inhibitor; mechanism of action; pIC50 7.68; kinase
- FECH (ferrochelatase): pEC50 5.3; enzyme
- KDR (kinase insert domain receptor): pIC50 6.44; kinase
- KRAS (KRas proto-oncogene, GTPase): pIC50 4.78; enzyme
- MAP3K20 (mitogen-activated protein kinase kinase kinase 20): pIC50 7.64; kinase
- RAF1 (Raf-1 proto-oncogene, serine/threonine kinase): pIC50 7.32; kinase

Compound: vemurafenib
